# 5q35 microduplication syndrome

Organism: Homo sapiens
Source: Orphanet rare diseases and associated genes

A rare partial duplication of the long arm of chromosome 5 characterized by low birth weight, developmental delay, intellectual disability, microcephaly, short stature, and behavioral problems. Variable digital, urogenital, cardiac and gastrointestinal anomalies can sometimes occur, as well as variable unremarkable facial dysmorphism. Other signs migh include vision/eye anomalies and delayed bone age.

Associated genes (1):
- NSD1 (nuclear receptor binding SET domain protein 1): role in the phenotype, PMID:24819041

Identifier: ORPHA:228415
Parent terms: is a Partial duplication of the long arm of chromosome 5 syndrome
